Organism: Mus musculus
Source: Alliance of Genome Resources disease annotations
Evidence codes: IEA electronic annotation; TAS traceable author statement

Associated genes (1):
- Ppox (protoporphyrinogen oxidase): implicated, TAS (Ppox<tm1.1Had>) PMID:11929050; TAS (Ppox<tm1Had>) PMID:11929050 | implicated via orthology, IEA based on HEM14 (Sce), PPOX (Hsa), ppox (Dre)

Disease: variegate porphyria
An autosomal dominant porphyria that is due to a deficiency of protoporphyrinogen oxidase (EC 1.3.3.4) in the LIVER, the seventh enzyme in the 8-enzyme biosynthetic pathway of HEME. Clinical features include both neurological symptoms and cutaneous lesions. Patients excrete increased levels of porphyrin precursors, COPROPORPHYRINS and protoporphyrinogen.
Identifier: DOID:4346
Synonyms: homozygous variegate porphyria; porphyria, South African type; porphyria variegata; PPOX deficiency; PPOX-related condition; protocoproporphyria
Parent terms: is a acute porphyria; is a Hepatic Porphyrias
